# GOBP_RENAL_TUBULE_MORPHOGENESIS

Organism: Homo sapiens
Source: MSigDB 2026.2.Hs, GO biological process

renal tubule morphogenesis

Members (54):
AGT HES5 SALL1 MAGED1 GDNF CITED1 WNT11 HES1 FOXD1 VEGFA IRX3 WNK4 SMO WT1 GPC3 KIF26B SOX8 SOX9 NPNT SIX2 LHX1 GREM1 IRX2 PAX8 BMP2
TMEM59L LGR4 MTSS1 SHH HOXD11 HS3ST3B1 FGF1 PKD1 FGF2 HOXB7 COL4A1 IRX1 PKD2 TCF21 TACSTD2 PAX2 TGFB1 GATA3 MYC AGTR2 HS3ST3A1 SIX1 OSR1 BMP4 KLHL3
NOG HOXA11 MEF2C SIX4

Exact source: GO:0061333
